Gene list: PMC11009036__F1
Species: Homo sapiens
Database: Harmonizome dataset PFOCR Pathway Figure Associations 2024
Description: Nonsense-mediated RNA decay pathway (Pathway Figure Optical Character Recognition, )
Study: PMC11009036
Link: https://pfocr.wikipathways.org/figures/PMC11009036__F1.html
Set type: pathway
Association: protein-pathway associations extracted from figures in published literature
Measurement: association by literature curation

Genes (9):
UPF2, UPF3B, MAGOH, SMG1, EIF4A3, SMG7, SMG6, UPF1, SMG5
